# NONHSAG022998

Organism: Homo sapiens
Source: miEAA, NPInter mature

microRNAs (3):
- hsa-miR-140-3p
- hsa-miR-155-3p
- hsa-miR-299-3p
